PMC5364060-NIHMS808256-supplement-supp table1.xlsx-EG1 Pathways Down - Genes-TGFB Signaling
Homo sapiens, Enrichr library Rummagene signatures

Study: PMC5364060
Set type: gene sets mined from supplementary tables of open-access papers
Resource: https://rummagene.com/

Labelled down (17):
BCAR3, CDK9, CDKN1C, ID1, ID2, ID3, IFNGR2, JUNB, KLF10, NCOR2, RHOA, SKI, SLC20A1, SPTBN1, TGFBR1, THBS1, UBE2D3
